hsa-miR-3159
Homo sapiens, Harmonizome dataset TargetScan Predicted Conserved microRNA Targets

Link: http://www.targetscan.org/cgi-bin/targetscan/vert_70/targetscan.cgi?mirg=hsa-miR-3159
Set type: microRNA
Association: target gene-microRNA associations predicted using conserved miRNA seed sequences
Measurement: association by computational motif search

Genes (188):
SH2D1A, GAS2, SLC9A9, EIF3A, GPR85, GBP3, SETBP1, UHMK1, ASB4, MECOM, SIMC1, CLTA, MGLL, MR1, DYRK2, HAPSTR1, RGS7BP, DNAJB9, KLHL15, EDEM3, IGFBP3, RGS9BP, HLTF, SCAI, MAP4K5,
ARL6IP1, FRMD6, AHCYL1, HOXC10, ING3, PAN3, AKIP1, GRB2, PLP2, PSIP1, FA2H, SOX4, DHX40, MAP3K2, ENPP2, NPL, LCORL, CNKSR2, GLI3, CTTNBP2NL, AQP3, ATXN1L, SMCHD1, TRIM27, RPS6KA3,
CRKL, PLPP6, LRRFIP1, NCKAP1L, COPS2, SRBD1, DCAF5, MTF1, CHM, RUFY3, KTN1, MIPOL1, ZFHX4, MAP1B, HEPHL1, OCLN, COL18A1, ABLIM3, HLF, ZNF618, TMEM255A, HSD17B6, WAPL, ANKRD52, WWC1,
CAPZA2, RBBP4, KPNA1, PPT1, DENND11, NEUROD1, MAPK9, CSMD1, KIF1B, DIP2C, ZBTB8A, MAFB, ULK2, TGIF2, TRAF6, RIMKLA, RAB1A, KCMF1, MIMS1, ATP9A, SLCO3A1, MB21D2, PPIF, CEMIP2, PIGX,
LANCL1, ETF1, MED13, EVA1A, BRWD3, OXSR1, UBE2R2, SEC24C, DENND1B, SLC6A9, RAB3B, CPD, ARL3, SMAP1, CTBP2, PUM2, UNC5C, PABIR1, SESTD1, TAOK1, PPP1R11, UBP1, SLC6A1, COL4A5, APPBP2,
TMEM64, TMEM107, TMEM35A, CRTAP, CPPED1, TM9SF3, SERINC5, FOXP2, UBE2W, MMAA, PRRG4, TAFA5, RPS6KA6, SCN5A, KDM7A, RAB2A, QSER1, MBNL3, ANGEL1, AAK1, HYCC1, LPP, ETV1, MEX3A, TNRC6C,
XIAP, UCHL5, VAMP4, CNP, GSPT1, ENTPD1, C1GALT1, RBM33, NFIB, ZNF24, IGF1, GALNT6, ADARB2, STEAP2, DHCR24, WNT5A, PLEKHA7, PALM2AKAP2, RORA, ESRRG, SLC24A2, LCOR, APAF1, ERP44, TNRC6B,
BACH2, ZNF652, RAG1, SDK1, CDH6, FZD3, RAB22A, TRIM67, SYNCRIP, SLC7A6, C2orf68, GPRIN3, FZD5
